Gene set: Atypical Rett syndrome
Species: Homo sapiens
Database: Enrichr library Rare Diseases GeneRIF ARCHS4 Predictions
Set type: genes associated with a disease
Resource: https://www.ncbi.nlm.nih.gov/gene/about-generif

Genes (200):
PCDH9, ADGRB3, ZNF264, CYSLTR1, RPAP2, ANKS1B, ZBTB8A, KIAA1328, NRXN1, FBXO15, CLN5, ST8SIA5, ZNF91, TMEM212, ACOT11, CADM2, MGAT4C, ATRX, DDHD1, MYLK3, SFT2D2, ZNF471, NRXN3, HINFP, CFAP69,
MAP2, NOPCHAP1, ZNF891, SLC35E3, GUCY1A2, UNC80, TMOD2, SCN2B, LINC02898, RGS12, MBD5, ZNF704, FAM228B, AKT3, TMEM182, ZNF519, CDK5R1, CHL1, MCF2L2, WTIP, MPV17L, TIAM2, NOVA2, ZNF37BP, RP11-307A17.2,
SCN2A, FAM241A, ARPP21, PLXNA4, UNC79, ZNF280D, HECW1, RP11-749H20.3, TTLL7, FGF13, TTC7B, SBF2, ZNF445, DPP6, SCN1A, AGO3, NTRK3, LSAMP, SNAP91, APC, ZNF793, SYT1, ARHGAP21, ZC3H6, SCD5,
ATP1B2, KALRN, PCDHA4, SLITRK5, CSPG4P12, FLRT2, AMER2, AP002962.1, ARIH1, CFAP54, MAGI2, MYT1L, FRK, MPPED1, PXYLP1, AP4S1, MYORG, ANKRD36, REXO1L1P, TCF4, GRIN2B, USP8, PCLO, NEDD4, HTN1,
ARID1B, GRIA2, SPATA6L, YIPF4, ZDHHC15, HNRNPA1P54, HECTD4, ADAM32, DOCK3, CACNB4, ASPA, ANK2, CCDC125, PTPRD, ABCA9, SCAI, CCDC122, ZNF37A, EPB41L4A, SCRG1, SYT11, RP11-455G16.1, ACSL6, CLASP2, DISP2,
KCNQ3, ANKRD12, FTO, ZNF506, ZBTB20, AKAP6, RP11-10O17.1, ABI2, FRRS1L, CYB5R5, ZSCAN30, CCDC169, PHACTR3, WDPCP, SATB2, ZNF667, GABRA4, AKAP9, ADAMTSL3, POU3F3, RPS6KA5, ASB3, AAK1, GPR155, HCN1,
ZNF233, NCAM1, SRCIN1, TMEM45A, KIF1B, C3orf70, KPNA5, GSTO2, TBC1D8B, PLCB1, ATP9B, ZBTB18, GPR137C, CCDC88A, GRIN2A, AL023806.1, FUT9, ODF2L, HOOK3, ZEB2, TIGD1, B3GAT1, DLG2, R3HDM1, CCDC30,
STARD9, ZNF382, ASTN2, KCNV1, ADCY1, ZBTB8B, MIPOL1, RBFOX1, DLGAP1, RP3-403A15.5, RILPL1, SRGAP3, SHISA9, ZNF292, ZC3H11D, FSIP2, PIAS2, INTU, ZNF26, SRD5A1, RBFOX3, MTRFR, SRGAP1, OLA1P3, RP11-124L9.2
